# GCGR-related hyperglucagonemia

Organism: Homo sapiens
Source: Orphanet rare diseases and associated genes

A rare tumor of pancreas caused by mutations in the GCGR gene characterized by pancreatic alpha cell hyperplasia, pancreatic neuroendocrine tumors and markedly increased serum glucagon levels in the absence of a glucagonoma syndrome. Clinical manifestations may include abdominal pain, pancreatitis, fatigue, diarrhea, and diabetes mellitus.

Associated genes (1):
- GCGR (glucagon receptor): disease-causing germline mutation(s), PMID:19657311 PMID:25914784

Identifier: ORPHA:438274
Parent terms: is a Rare tumor of pancreas; is a Rare abdominal surgical disease
